# epibranchial field

Organism: Danio rerio
Source: ZFIN single-gene phenotypes, by affected structure or process
Aspect: zebrafish anatomy

Neurogenic field fated to develop into an epibranchial placode.

Genes whose perturbation gives this phenotype (3):
- fgf3 (fibroblast growth factor 3): (decreased amount) WT + MO1-fgf3 ZDB-PUB-111024-1
- gata3 (GATA binding protein 3): (decreased distribution) TU + MO1-gata3 ZDB-PUB-140722-10
- foxi1 (forkhead box i1): (decreased distribution) TU + MO2-foxi1 ZDB-PUB-140722-10; (absent) WT + MO2-foxi1 ZDB-PUB-111024-1

Identifier: ZFA:0007061
Synonyms: epibranchial fields
Parent terms: is a neurogenic field
